microRNA set: GO0001825 blastocyst formation
Species: Homo sapiens
Database: miEAA, miRWalk GO mature

microRNAs (24):
- hsa-let-7b-5p
- hsa-miR-1-3p
- hsa-miR-10a-5p
- hsa-miR-124-3p
- hsa-miR-1260b
- hsa-miR-155-5p
- hsa-miR-16-5p
- hsa-miR-17-5p
- hsa-miR-193b-3p
- hsa-miR-212-3p
- hsa-miR-221-3p
- hsa-miR-26b-5p
- hsa-miR-30a-5p
- hsa-miR-30b-5p
- hsa-miR-324-3p
- hsa-miR-34a-5p
- hsa-miR-3619-5p
- hsa-miR-484
- hsa-miR-615-3p
- hsa-miR-7-5p
- hsa-miR-92a-3p
- hsa-miR-93-5p
- hsa-miR-98-5p
- hsa-miR-99b-5p
